Organism: Gallus gallus
Source: Gene Ontology annotations
Aspect: biological process
Evidence codes: IEA electronic annotation

Genes annotated directly (1):
- GGACT (gamma-glutamylamine cyclotransferase): involved in, IEA

Further genes annotated to more specific terms (18):
- ABHD12B (abhydrolase domain containing 12B)
- HOGA1 (4-hydroxy-2-oxoglutarate aldolase 1)
- GGT7 (gamma-glutamyltransferase 7)
- DIO2 (deiodinase, iodothyronine type II)
- DPEP1 (dipeptidase 1)
- CHAC2 (ChaC cation transport regulator homolog 2)
- CNDP2 (CNDP dipeptidase 2 (metallopeptidase M20 family))
- GGT5 (gamma-glutamyltransferase 5)
- DIO1 (deiodinase, iodothyronine type I)
- PCYOX1 (prenylcysteine oxidase 1)
- GGT2 (gamma-glutamyltransferase 2)
- CHAC1 (ChaC glutathione specific gamma-glutamylcyclotransferase 1)
- DIO3 (deiodinase, iodothyronine type III)
- MTHFS (methenyltetrahydrofolate synthetase)
- PCYOX1L (prenylcysteine oxidase 1 like)
- ABHD12 (abhydrolase domain containing 12)
- ALDH1L2 (aldehyde dehydrogenase 1 family member L2)
- A0A8V0XJF1

GO term: modified amino acid catabolic process
The chemical reactions and pathways resulting in the breakdown of compounds derived from amino acids, organic acids containing one or more amino substituents.
Identifier: GO:0042219
Synonyms: amino acid derivative catabolic process; cellular amino acid derivative breakdown; cellular amino acid derivative catabolic process; cellular amino acid derivative catabolism; cellular amino acid derivative degradation; cellular modified amino acid breakdown
Parent terms: is a modified amino acid metabolic process; is a catabolic process
Child terms with annotated genes: phosphatidylserine catabolic process (2); glutathione catabolic process (7); folic acid-containing compound catabolic process (2); trans-4-hydroxy-L-proline catabolic process (1); prenylcysteine catabolic process (2); thyroid hormone catabolic process (4)
